microRNA set: Cardiomyopathies
Species: Homo sapiens
Database: miEAA, MNDR precursor

microRNAs (412):
hsa-mir-1202, hsa-mir-569, hsa-mir-335, hsa-mir-15a, hsa-mir-542, hsa-mir-1236, hsa-mir-372, hsa-mir-641, hsa-mir-363, hsa-mir-98, hsa-mir-146a, hsa-mir-297, hsa-mir-23b, hsa-mir-150, hsa-mir-630, hsa-mir-518b, hsa-mir-432, hsa-mir-30d, hsa-mir-525, hsa-mir-200a, hsa-mir-147a, hsa-mir-365b, hsa-mir-2355, hsa-mir-572, hsa-mir-330,
hsa-mir-646, hsa-mir-147b, hsa-mir-548b, hsa-mir-592, hsa-mir-140, hsa-mir-384, hsa-mir-182, hsa-mir-302d, hsa-mir-660, hsa-mir-598, hsa-mir-615, hsa-mir-1471, hsa-mir-520g, hsa-mir-331, hsa-mir-25, hsa-mir-513c, hsa-mir-1179, hsa-mir-633, hsa-mir-545, hsa-mir-378f, hsa-mir-433, hsa-mir-423, hsa-mir-595, hsa-mir-577, hsa-mir-758,
hsa-mir-223, hsa-mir-345, hsa-mir-338, hsa-mir-181d, hsa-mir-520h, hsa-mir-1299, hsa-mir-302e, hsa-mir-625, hsa-mir-603, hsa-mir-342, hsa-mir-221, hsa-mir-382, hsa-mir-145, hsa-mir-139, hsa-mir-195, hsa-mir-1286, hsa-mir-635, hsa-mir-1246, hsa-mir-632, hsa-mir-503, hsa-mir-130b, hsa-mir-28, hsa-mir-431, hsa-mir-378e, hsa-mir-106b,
hsa-mir-484, hsa-mir-198, hsa-mir-487b, hsa-mir-1229, hsa-mir-662, hsa-mir-661, hsa-mir-4306, hsa-mir-1184-1, hsa-mir-200c, hsa-mir-302a, hsa-mir-1293, hsa-mir-373, hsa-mir-600, hsa-mir-106a, hsa-mir-518c, hsa-mir-376b, hsa-mir-622, hsa-mir-922, hsa-mir-371a, hsa-mir-124-2, hsa-mir-142, hsa-mir-337, hsa-mir-210, hsa-mir-489, hsa-mir-519c,
hsa-mir-1915, hsa-mir-211, hsa-mir-561, hsa-mir-1245b, hsa-mir-517c, hsa-mir-2861, hsa-mir-365a, hsa-mir-26b, hsa-mir-664a, hsa-mir-302c, hsa-mir-141, hsa-mir-1247, hsa-mir-188, hsa-mir-148a, hsa-mir-493, hsa-mir-520b, hsa-mir-205, hsa-mir-519b, hsa-mir-192, hsa-mir-508, hsa-mir-1231, hsa-mir-135b, hsa-mir-1180, hsa-mir-300, hsa-mir-1258,
hsa-mir-658, hsa-mir-617, hsa-mir-323a, hsa-mir-647, hsa-mir-765, hsa-mir-519e, hsa-mir-137, hsa-mir-181c, hsa-mir-1224, hsa-mir-605, hsa-mir-1260a, hsa-mir-302f, hsa-mir-511, hsa-mir-1249, hsa-mir-197, hsa-mir-526b, hsa-mir-621, hsa-mir-375, hsa-mir-193a, hsa-mir-500b, hsa-mir-1207, hsa-mir-485, hsa-mir-126, hsa-mir-15b, hsa-mir-320a,
hsa-mir-627, hsa-mir-544b, hsa-mir-567, hsa-mir-610, hsa-mir-519d, hsa-mir-766, hsa-mir-589, hsa-mir-130a, hsa-mir-517a, hsa-mir-596, hsa-mir-510, hsa-mir-27b, hsa-mir-527, hsa-mir-532, hsa-mir-1972-1, hsa-mir-411, hsa-mir-769, hsa-mir-520d, hsa-mir-301a, hsa-mir-212, hsa-mir-488, hsa-mir-509-1, hsa-mir-492, hsa-mir-520e, hsa-mir-935,
hsa-mir-4257, hsa-mir-222, hsa-mir-34a, hsa-mir-718, hsa-mir-451b, hsa-mir-487a, hsa-let-7d, hsa-mir-208b, hsa-mir-93, hsa-mir-186, hsa-mir-502, hsa-mir-483, hsa-mir-2110, hsa-mir-520f, hsa-mir-127, hsa-mir-3940, hsa-mir-449b, hsa-mir-143, hsa-mir-1275, hsa-mir-151a, hsa-mir-1469, hsa-mir-1323, hsa-mir-608, hsa-mir-3151, hsa-mir-1273c,
hsa-mir-92b, hsa-mir-346, hsa-mir-499a, hsa-mir-377, hsa-mir-1296, hsa-mir-1301, hsa-mir-938, hsa-mir-551a, hsa-mir-642a, hsa-mir-10b, hsa-mir-497, hsa-mir-652, hsa-mir-491, hsa-mir-369, hsa-mir-410, hsa-mir-299, hsa-mir-421, hsa-mir-520c, hsa-let-7i, hsa-mir-451a, hsa-mir-10a, hsa-mir-650, hsa-mir-196b, hsa-mir-20a, hsa-mir-548c,
hsa-mir-1297, hsa-mir-383, hsa-mir-3163, hsa-mir-668, hsa-mir-217, hsa-mir-378b, hsa-mir-132, hsa-mir-1228, hsa-mir-18a, hsa-mir-190a, hsa-mir-591, hsa-mir-494, hsa-mir-507, hsa-mir-3186, hsa-mir-134, hsa-mir-200b, hsa-mir-191, hsa-mir-1909, hsa-mir-29c, hsa-mir-379, hsa-mir-1271, hsa-mir-490, hsa-mir-602, hsa-mir-155, hsa-mir-611,
hsa-mir-154, hsa-mir-17, hsa-mir-184, hsa-mir-760, hsa-mir-520a, hsa-mir-29a, hsa-mir-648, hsa-mir-302b, hsa-mir-873, hsa-mir-599, hsa-mir-583, hsa-mir-339, hsa-mir-1287, hsa-mir-146b, hsa-mir-378a, hsa-mir-629, hsa-mir-34c, hsa-mir-320e, hsa-mir-885, hsa-mir-1305, hsa-mir-185, hsa-mir-1181, hsa-mir-582, hsa-mir-767, hsa-mir-744,
hsa-mir-30e, hsa-mir-505, hsa-mir-1245a, hsa-mir-501, hsa-mir-448, hsa-mir-190b, hsa-mir-642b, hsa-mir-619, hsa-mir-22, hsa-mir-124-3, hsa-mir-3196, hsa-mir-616, hsa-mir-518f, hsa-mir-637, hsa-mir-449c, hsa-mir-378g, hsa-mir-655, hsa-mir-523, hsa-mir-99b, hsa-mir-30b, hsa-mir-636, hsa-mir-362, hsa-mir-570, hsa-mir-1322, hsa-mir-450b,
hsa-mir-552, hsa-mir-32, hsa-mir-152, hsa-mir-624, hsa-mir-206, hsa-mir-874, hsa-mir-590, hsa-mir-323b, hsa-mir-95, hsa-mir-326, hsa-mir-593, hsa-mir-33a, hsa-mir-942, hsa-mir-33b, hsa-mir-224, hsa-mir-933, hsa-mir-301b, hsa-mir-148b, hsa-mir-455, hsa-mir-495, hsa-mir-187, hsa-mir-20b, hsa-mir-100, hsa-mir-557, hsa-mir-614,
hsa-mir-1234, hsa-mir-208a, hsa-mir-1266, hsa-mir-125a, hsa-mir-203a, hsa-mir-486-1, hsa-mir-1827, hsa-mir-500a, hsa-mir-524, hsa-mir-522, hsa-mir-544a, hsa-mir-499b, hsa-mir-1227, hsa-mir-628, hsa-mir-381, hsa-mir-193b, hsa-mir-215, hsa-mir-367, hsa-mir-149, hsa-let-7e, hsa-mir-1183, hsa-mir-454, hsa-mir-513b, hsa-mir-1256, hsa-mir-151b,
hsa-mir-18b, hsa-mir-574, hsa-mir-340, hsa-mir-654, hsa-mir-216a, hsa-mir-638, hsa-mir-122, hsa-mir-376c, hsa-mir-409, hsa-mir-23a, hsa-mir-30a, hsa-mir-34b, hsa-mir-539, hsa-mir-296, hsa-mir-429, hsa-mir-708, hsa-mir-612, hsa-mir-144, hsa-mir-564, hsa-mir-663b, hsa-mir-518e, hsa-mir-325, hsa-mir-183, hsa-mir-96, hsa-mir-31,
hsa-mir-571, hsa-mir-425, hsa-mir-504, hsa-mir-659, hsa-let-7g, hsa-mir-204, hsa-mir-3148, hsa-mir-663a, hsa-mir-324, hsa-mir-711, hsa-mir-671, hsa-mir-298, hsa-mir-378i, hsa-mir-328, hsa-mir-424, hsa-mir-374a, hsa-mir-506, hsa-mir-107, hsa-mir-378h, hsa-mir-584, hsa-mir-216b, hsa-mir-575, hsa-mir-370, hsa-mir-202, hsa-mir-1303,
hsa-mir-675, hsa-mir-498, hsa-mir-136, hsa-mir-640, hsa-mir-19a, hsa-mir-361, hsa-mir-944, hsa-mir-657, hsa-mir-374b, hsa-mir-378c, hsa-mir-449a, hsa-mir-452
